# microtubule bundles present in decreased numbers during mitotic interphase

Organism: Schizosaccharomyces pombe
Source: PomBase single-locus phenotype annotations

A physical cellular phenotype observed in the vegetative growth phase of the life cycle in which cells contain fewer microtubule bundles than normal during interphase of the mitotic cell cycle.

Genes whose perturbation gives this phenotype (4):
- mto1 (gamma tubulin complex linker Mto1): mto1delta (deletion, microscopy) PMID:15772152
- mto2 (gamma tubulin complex linker Mto2): mto2delta (deletion, cell growth assay) PMID:15800064; mto2delta (deletion, microscopy) PMID:15837798
- ppc89 (protein Ppc89): ppc89+ (wild_type, Knockdown, cell growth assay) PMID:16775007
- rsp1 (random septum position protein, DNAJ domain protein Rsp1): rsp1+ (wild_type, Overexpression, microscopy) PMID:30427751

Identifier: FYPO:0005686
Synonyms: decreased level of MT bundles during mitotic interphase; microtubule bundles present in decreased numbers during interphase of mitotic cell cycle; microtubule bundles present in decreased numbers during mitotic interphase during vegetative growth; microtubule bundles present in reduced numbers during mitotic interphase
Parent terms: is a abnormal microtubule bundle
